negative regulation of gonadotropin secretion
Xenopus tropicalis, Gene Ontology annotations

Any process that stops, prevents, or reduces the frequency, rate or extent of the regulated release of a gonadotropin.

Identifier: GO:0032277
Synonyms: down regulation of gonadotropin secretion; down-regulation of gonadotropin secretion; downregulation of gonadotropin secretion; negative regulation of gonadotrophin secretion
Parent terms: is a regulation of gonadotropin secretion; is a negative regulation of hormone secretion; is a negative regulation of multicellular organismal process
Regulates: negatively regulates gonadotropin secretion
Aspect: biological process
Evidence codes: IBA biological aspect of ancestor

Genes annotated directly (1):
- npvf (neuropeptide VF precursor): involved in, IBA
